Organism: Mus musculus
Source: miEAA, GO Annotations indirect mature

microRNAs (14):
mmu-miR-155-5p mmu-miR-17-5p mmu-miR-19b-3p mmu-miR-26a-5p mmu-miR-342-3p mmu-miR-3473c mmu-miR-377-3p mmu-miR-381-3p mmu-miR-466i-3p mmu-miR-494-3p mmu-miR-504-5p mmu-miR-539-3p mmu-miR-669f-3p mmu-miR-692

microRNA set: mannose binding (GO:0005537)
